Organism: Homo sapiens
Source: Enrichr library GO Biological Process 2026
Set type: genes annotated to a Gene Ontology biological process
Resource: http://www.geneontology.org/

Genes (24):
HEATR1, PRMT5, NMD3, RIOK2, LIN28B, BUD23, GRSF1, RIOK1, WDR77, RELA, HRAS, NFKB1, DIMT1, PNPT1, SUPV3L1, DXO, SIRT7, ZC3H18, TRMT112, UTP15, WDR43, IL1B, COPRS, WDR75

Set: Positive Regulation of RNA Metabolic Process (GO:0051254)
